Organism: Homo sapiens
Source: Enrichr library lncHUB lncRNA Co-Expression
Set type: genes whose expression correlates most with the named gene across public RNA-seq samples
Resource: https://amp.pharm.mssm.edu/lnchub/

Genes (100):
AKAIN1, INSRR, BSCL2, NEUROD4, PHOX2B, HTATSF1, SLC18A2, FAIM2, CHST1, TSTD2, ZFYVE27, EEF1A2, CHST7, LRFN2, KCNG4, IGSF21, HAPLN4, MARCHF11, TTC8, TAGLN3, CELF4, CHGB, RAB3C, ECE2, VWA5B2,
BEX1, EPHA8, PAK3, TMEM179, HCN4, SHF, MDGA1, CELF3, HNRNPUL2-BSCL2, LIN7B, HAND1, TLX2, GCH1, TMOD1, DMRTC1, PROKR1, CAMK2B, GALR1, NT5DC2, DRD2, RFX6, PRCD, ADGRA1, ZNF540, DUSP26,
DMRTC1B, PHOX2A, TMEM63C, FAM162B, AMER3, INSM1, CHRNB4, TPBGL, BEGAIN, PCBP3, SCN3B, RIMBP2, FAM163B, CACNA2D3, FAM163A, SLC6A2, ST8SIA3, SCG5, SYT4, RIPPLY2, UNC5A, EML5, PPM1J, SAMD11, CHRNA3,
CHGA, SYP, PCSK1N, APLP1, RUNDC3A, CPLX2, CDK5R2, TAFA3, CYB561, HCN1, JAKMIP1, TH, CDH22, SEZ6L2, DBH, NTRK1, TERF2IP, PLCD4, SLC29A4, HAND2, MINAR2, DISP2, UNC5B, RET, IRX4

Gene list: LINC01264
